90S preribosome
Arabidopsis thaliana, Gene Ontology annotations

A large ribonucleoprotein complex considered to be the earliest preribosomal complex. In S. cerevisiae, it has a size of 90S and consists of the 35S pre-rRNA, early-associating ribosomal proteins most of which are part of the small ribosomal subunit, the U3 snoRNA and associated proteins.

Identifier: GO:0030686
Parent terms: is a preribosome
Child terms with annotated genes: Noc1p-Noc2p complex (2); Noc4p-Nop14p complex (2); Pwp2p-containing subcomplex of 90S preribosome (4); UTP-C complex (1); Mpp10 complex (2); PeBoW complex (2)
Aspect: cellular component
Evidence codes: IBA biological aspect of ancestor; IEA electronic annotation

Genes annotated directly (1):
- AT2G01640 (ribosome biogenesis protein): part of, IEA

Genes annotated directly: part of, IBA (5):
AT4G30990, AT1G06720, TOZ, PUM23, AT3G24080

Further genes annotated to more specific terms (13):
AT1G69070 AT2G18220 AT2G40360 AT3G21540 AT4G28200 AT5G14050 AT5G14520 AT5G38720 AT5G66540 EMB2762 IMP4 PWP2 RBL
